# Camurati-Engelmann disease

Organism: Caenorhabditis elegans
Source: Alliance of Genome Resources disease annotations
Evidence codes: IEA electronic annotation

An osteosclerosis characterized by the cortical thickening of the diaphyses of the long bones.

Associated genes (1):
- hlh-30 (Helix-loop-helix protein 30): implicated via orthology, IEA based on Mitf (Mmu)

Identifier: DOID:4997
Synonyms: CAEND; Camurati-Engelmann syndrome; CED; diaphyseal dysplasia; diaphyseal hyperostosis; Engelman's disease
Parent terms: is a monogenic disease; is a osteochondrodysplasia; is a osteosclerosis
